Curated Gene Ontology annotations of one organism
Evidence codes: EXP inferred from experiment; IDA direct assay; ISS sequence or structural similarity

lipid binding (molecular function, GO:0008289)
- P27913 (Genome polyprotein): enables, IDA (has input ChEBI:34080) PMID:25412346; enables, EXP (has input ChEBI:34080) PMID:25412346; enables, EXP (has input ChEBI:78018) PMID:25412346

extracellular region (cellular component, GO:0005576)
- P27913: located in, ISS

host cell cytoplasm (cellular component, GO:0030430)
- P27913: located in, ISS

host cell endoplasmic reticulum membrane (cellular component, GO:0044167)
- P27913: located in, ISS

host cell nucleus (cellular component, GO:0042025)
- P27913: located in, ISS

virion membrane (cellular component, GO:0055036)
- P27913: located in, ISS

Organism: Dengue virus 1 Jamaica/CV1636/1977
